Goiter
Homo sapiens, Harmonizome dataset DisGeNET Gene-Phenotype Associations

Enlargement of the THYROID GLAND that may increase from about 20 grams to hundreds of grams in human adults. Goiter is observed in individuals with normal thyroid function (euthyroidism), thyroid deficiency ( HYPOTHYROIDISM), or hormone overproduction ( HYPERTHYROIDISM). Goiter may be congenital or acquired, sporadic or endemic ( GOITER, ENDEMIC). (Experimental Factor Ontology, EFO_0004283)

Link: https://www.disgenet.org/browser/0/1/0/C0018021
Set type: phenotype
Association: gene-phenotype associations curated from genetic association studies
Measurement: genetic association by data aggregation from genome-wide association and other genetic association studies

Genes (129):
- POLG2 (DNA polymerase gamma 2, accessory subunit)
- NDRG1 (N-myc downstream regulated 1)
- ALB (albumin)
- MT-ND5 (mitochondrially encoded NADH dehydrogenase 5)
- MMP2 (matrix metallopeptidase 2)
- TSHR (thyroid stimulating hormone receptor)
- NOX4 (NADPH oxidase 4)
- IGF1 (insulin like growth factor 1)
- CLCN5 (Cl-/H+ antiporter 5)
- TIMP1 (TIMP metallopeptidase inhibitor 1)
- FOXI1 (forkhead box I1)
- RASSF2 (Ras association domain family member 2)
- RRM2B (ribonucleotide reductase regulatory TP53 inducible subunit M2B)
- RET (ret proto-oncogene)
- DUOXA2 (dual oxidase maturation factor 2)
- CALCA (calcitonin related polypeptide alpha)
- CD63 (CD63 molecule)
- BRAF (B-Raf proto-oncogene, serine/threonine kinase)
- DUOX2 (dual oxidase 2)
- CEACAM3 (CEA cell adhesion molecule 3)
- IL2 (interleukin 2)
- TEK (TEK receptor tyrosine kinase)
- RGS12 (regulator of G protein signaling 12)
- CACNA1S (calcium voltage-gated channel subunit alpha1 S)
- ASRGL1 (asparaginase and isoaspartyl peptidase 1)
- TAS2R38 (taste 2 receptor member 38)
- IL6 (interleukin 6)
- ABO (ABO, alpha 1-3-N-acetylgalactosaminyltransferase and alpha 1-3-galactosyltransferase)
- PTH (parathyroid hormone)
- SDHC (succinate dehydrogenase complex subunit C)
- DICER1 (dicer 1, ribonuclease III)
- MT1A (metallothionein 1A)
- VEGFA (vascular endothelial growth factor A)
- ANGPT1 (angiopoietin 1)
- NCAM1 (neural cell adhesion molecule 1)
- PDLIM3 (PDZ and LIM domain 3)
- CEACAM5 (CEA cell adhesion molecule 5)
- ATRNL1 (attractin like 1)
- PKM (pyruvate kinase M1/2)
- CDKN1B (cyclin dependent kinase inhibitor 1B)
- IDH1 (isocitrate dehydrogenase (NADP(+)) 1)
- TBXT (T-box transcription factor T)
- ACVR2A (activin A receptor type 2A)
- SLCO1C1 (solute carrier organic anion transporter family member 1C1)
- CIB1 (calcium and integrin binding 1)
- TP53 (tumor protein p53)
- TG (thyroglobulin)
- WDR62 (WD repeat domain 62)
- ESR2 (estrogen receptor 2)
- MT-ND4 (mitochondrially encoded NADH dehydrogenase 4)
- SEC23B (SEC23 homolog B, COPII component)
- MT-CO3 (mitochondrially encoded cytochrome c oxidase III)
- NKX2-1 (NK2 homeobox 1)
- FOXD3 (forkhead box D3)
- ACVR1B (activin A receptor type 1B)
- CAD (carbamoyl-phosphate synthetase 2, aspartate transcarbamylase, and dihydroorotase)
- SLC25A4 (solute carrier family 25 member 4)
- SLC2A1 (solute carrier family 2 member 1)
- MPZL2 (myelin protein zero like 2)
- GNAS (GNAS complex locus)
- DNAH1 (dynein axonemal heavy chain 1)
- PIK3CA (phosphatidylinositol-4,5-bisphosphate 3-kinase catalytic subunit alpha)
- F9 (coagulation factor IX)
- HLA-DRB1 (major histocompatibility complex, class II, DR beta 1)
- IDH2 (isocitrate dehydrogenase (NADP(+)) 2)
- MGMT (O-6-methylguanine-DNA methyltransferase)
- IGFBP5 (insulin like growth factor binding protein 5)
- PTMS (parathymosin)
- SDHD (succinate dehydrogenase complex subunit D)
- CEACAM7 (CEA cell adhesion molecule 7)
- NTRK1 (neurotrophic receptor tyrosine kinase 1)
- GSN (gelsolin)
- ESR1 (estrogen receptor 1)
- PTCH1 (patched 1)
- CCDC6 (coiled-coil domain containing 6)
- POLG (DNA polymerase gamma, catalytic subunit)
- CCL27 (C-C motif chemokine ligand 27)
- BAX (BCL2 associated X, apoptosis regulator)
- TM7SF2 (transmembrane 7 superfamily member 2)
- MT-ND1 (mitochondrially encoded NADH dehydrogenase 1)
- CDH23 (cadherin related 23)
- LPAR2 (lysophosphatidic acid receptor 2)
- RBM45 (RNA binding motif protein 45)
- SPAG9 (sperm associated antigen 9)
- SDHB (succinate dehydrogenase complex iron sulfur subunit B)
- CD82 (CD82 molecule)
- KEAP1 (kelch like ECH associated protein 1)
- PLA2G1B (phospholipase A2 group IB)
- KCNJ18 (potassium inwardly rectifying channel subfamily J member 18)
- KLLN (killin, p53 regulated DNA replication inhibitor)
- CCND1 (cyclin D1)
- CEP78 (centrosomal protein 78)
- SST (somatostatin)
- PAX8 (paired box 8)
- MT-CO1 (mitochondrially encoded cytochrome c oxidase I)
- SLPI (secretory leukocyte peptidase inhibitor)
- MEFV (MEFV innate immunity regulator, pyrin)
- IYD (iodotyrosine deiodinase)
- PTEN (phosphatase and tensin homolog)
- TERT (telomerase reverse transcriptase)
- FLT1 (fms related receptor tyrosine kinase 1)
- GRPEL1 (GrpE like 1, mitochondrial)
- PTGDS (prostaglandin D2 synthase)
- PTMA (prothymosin alpha)
- LDHA (lactate dehydrogenase A)
- PRDX5 (peroxiredoxin 5)
- PSG2 (pregnancy specific beta-1-glycoprotein 2)
- TWNK (twinkle mtDNA helicase)
- FGFR1 (fibroblast growth factor receptor 1)
- DPP4 (dipeptidyl peptidase 4)
- MT-CO2 (mitochondrially encoded cytochrome c oxidase II)
- DIO2 (iodothyronine deiodinase 2)
- SACK1F (scaffolding CK1 anchoring protein F)
- SNX5 (sorting nexin 5)
- GLIS3 (GLIS family zinc finger 3)
- NAT10 (N-acetyltransferase 10)
- FOXE1 (forkhead box E1)
- TRH (thyrotropin releasing hormone)
- SLC5A5 (solute carrier family 5 member 5)
- ALPP (alkaline phosphatase, placental)
- MT-ND6 (mitochondrially encoded NADH dehydrogenase 6)
- SLC26A4 (solute carrier family 26 member 4)
- FAP (fibroblast activation protein alpha)
- THRB (thyroid hormone receptor beta)
- TPO (thyroid peroxidase)
- KDR (kinase insert domain receptor)
- KCNJ10 (potassium inwardly rectifying channel subfamily J member 10)
- AKT1 (AKT serine/threonine kinase 1)
- SPP1 (secreted phosphoprotein 1)
